# HSC4 UPPER AERODIGESTIVE TRACT TenPx21

Organism: Homo sapiens
Source: Enrichr library CCLE Proteomics 2020
Set type: proteins with high abundance in a cell line or tissue by mass spectrometry
Resource: https://portals.broadinstitute.org/ccle

Genes (849):
A2ML1, AAAS, ABHD3, ABHD6, ABT1, ACTR8, ADAM17, ADAR, ADCK1, ADPGK, AGPAT2, AGPS, ALG11, ALG14, ALG5, ALKBH1, AMFR, ANAPC1, ANAPC2, ANAPC5, ANAPC7, ANKRD13B, ANO8, ANOS1, ANXA2,
APOA1, APOBEC3C, APTX, AQP3, AQR, ARAP2, ARHGEF4, ASB7, ASH1L, ATAD5, ATF6B, ATP10A, ATP12A, ATP1A1, ATP1A3, ATP1A4, ATP1B3, ATP2B4, ATR, ATRIP, ATXN7, ATXN7L1, ATXN7L3, AURKB, B3GNT9,
BAP1, BARD1, BAZ1A, BAZ1B, BCL2L12, BCLAF3, BMS1, BNC1, BOP1, BRIX1, BRMS1, BRPF1, BRWD3, BTBD8, BYSL, C18ORF21, C1orf210, C1QTNF6, C1R, C1S, C3, CA3, CA9, CASK, CBX6,
CCNH, CCNK, CCNL1, CCNYL1, CD40, CD47, CD58, CD83, CD9, CDC16, CDC23, CDC27, CDC5L, CDC73, CDCA7L, CDH13, CDK12, CDK13, CDK19, CDK7, CDK8, CDK9, CEBPZ, CELSR3, CENPI,
CENPN, CENPO, CENPP, CERS4, CFAP20, CGAS, CHD1, CHD2, CHD3, CHD4, CHD5, CHD8, CHD9, CHLSN, CHRDL2, CHST7, CHTF18, CHTOP, CLCA2, CLCN4, CLDN11, CLDND1, CLK3, CLPB, CMTM6,
CNNM2, CNTN1, CNTNAP3B, COG6, COIL, COL17A1, COMTD1, CORO2A, CPN1, CPSF1, CPSF3, CPSF7, CRNKL1, CROT, CSF1, CSNK1A1, CSNK1D, CSNK1G1, CSNK2A1, CSNK2A2, CSTF3, CTDSPL, CTDSPL2, CTNNA1, CTNNA2,
CTNNB1, CTNNBL1, CTNND1, CTR9, CWC22, CYBA, CYFIP1, CYP1A1, CYP2J2, DBP, DCAF13, DCBLD1, DCN, DDB1, DDX18, DDX20, DDX21, DDX27, DDX47, DDX50, DDX51, DDX54, DDX56, DEK, DENND2D,
DERL2, DHRS7, DHX35, DHX37, DHX38, DHX8, DHX9, DIDO1, DIPK1B, DIRAS2, DLG5, DLX3, DMAP1, DNAH3, DNAJB12, DNAJC25, DOLK, DPY19L1, DROSHA, DSC2, DSG2, DSG3, DTX3L, DUOX1, DUSP11,
DUSP22, E2F6, EBNA1BP2, EED, EFR3A, EFTUD2, EGFR, EGR1, EHBP1L1, ELAVL2, ELMO3, ELOVL1, ELOVL7, ELP5, EMB, EMC6, EMC7, EMC9, EME1, ENTPD3, EPB41L1, EPSTI1, ERAP1, ERCC2, ERLIN1,
ERO1A, ESRRA, EXOSC10, EXOSC2, EXOSC3, EXT2, FAM111A, FAM234A, FAM241B, FANCD2, FANCG, FAS, FAT2, FBL, FBLL1, FBN3, FBXO28, FBXW4, FCF1, FERMT1, FGFR2, FIBP, FITM2, FLT1, FREM1,
FRMD5, FRMD6, FRMD8, FSIP2, FZD1, GAR1, GATAD1, GBP6, GEMIN4, GHDC, GIMAP2, GJB3, GLE1, GLT8D2, GLYR1, GNA15, GNAI1, GNAI2, GNAI3, GNB2, GNG5, GOLGA7B, GPAA1, GPS2, GRAMD1C,
GRTP1, GTF2H3, GTF3C1, GTF3C2, GTF3C3, GTF3C4, GTF3C5, GTPBP4, H1-0, H1-1, H1-10, H1-2, H1-3, H1-5, H2AX, H2AZ2, H2BC1, H2BC11, H2BC14, H3-3A, H3C1, H4C1, HACD1, HAUS5, HCAR2,
HCFC2, HDAC2, HEATR1, HELZ2, HERPUD2, HIP1, HIRA, HLA-C, HLA-F, HM13, HOMEZ, HOXD11, HPS5, HSD17B7, IFI44, IFITM3, IGFBPL1, IGSF3, ILF2, IMP3, IMP4, INO80, INPP5A, INTS1, INTS11,
INTS14, INTS2, INTS3, INTS4, INTS5, INTS6, INTS6L, INTS7, INTS8, INTS9, ITCH, ITGA4, ITGB1BP1, ITM2A, JPH3, KAT14, KAT2A, KCNH1, KCTD18, KDF1, KDM1A, KDM1B, KDM2A, KDM2B, KDM4A,
KDM5A, KDM6A, KIF20B, KIF23, KLF10, KLHL13, KLHL21, KLHL7, KLK8, KMT5B, KPNA3, KPNA4, KRIT1, KRR1, KRT3, KTN1, L3MBTL2, L3MBTL3, LAMB4, LAMP3, LAS1L, LCLAT1, LCOR, LEMD2, LEMD3,
LGALS9C, LIMK2, LIPA, LLGL1, LLPH, LMF1, LMNA, LRRC41, LRRC8A, LRRC8C, LRRC8D, LRRC8E, LRWD1, LSM11, LY6K, LYN, LYPD1, MAFK, MARK2, MASP1, MATN2, MAU2, MCM3AP, MCRS1, MED12,
MED13, MED13L, MED16, MED17, MED20, MED23, MED24, MED27, MEPCE, MGST2, MICU2, MINK1, MIS12, MMP14, MORC4, MORF4L1, MOSPD3, MOV10, MPND, MRPS33, MRTO4, MT-ATP8, MTA2, MTA3, MTERF1,
MTF2, MTFP1, MTREX, MUM1, MX2, MYBBP1A, MYO1B, MYO3A, MYOF, MYORG, N4BP3, NABP2, NARS2, NAT10, NCAPD3, NCAPG2, NCBP1, NCEH1, NDC1, NDFIP2, NELL1, NFE2L1, NFRKB, NGDN, NHS,
NIFK, NIP7, NIPBL, NKX2-2, NKX2-5, NKX3-1, NOL10, NOL11, NOL6, NOL7, NOP2, NOP56, NOP58, NOP9, NOVA2, NRBP1, NRM, NSA2, NSMAF, NSMCE1, NSMCE3, NSMCE4A, NTHL1, NUMA1, NUP107,
NUP133, NUP155, NUP160, NUP188, NUP205, NUP93, NXF1, OASL, OBI1, OGFOD3, OGT, OLR1, ORC2, ORC4, ORC5, ORMDL2, OTOA, OVOL2, PAK6, PALB2, PAPOLG, PARN, PARP14, PARP9, PCGF6,
PDCD11, PDS5B, PEDS1, PES1, PEX11A, PHF12, PI3, PI4KA, PI4KAP2, PIGK, PIGO, PIGS, PIGT, PIGU, PKMYT1, PLCD3, PLD1, PLD2, PLEK2, PLEKHM3, PLP2, PLRG1, PLSCR1, PLXNA1, PLXNA2,
PLXNB2, PML, PMS2CL, PNISR, POGK, POGZ, POLE, POLR1A, POLR1B, POLR1E, POLR1F, POLR2A, POLR2B, POM121, POM121C, POP1, POP5, POT1, PPP1CA, PPP4R3B, PRIM2, PRKCH, PRKDC, PRP4K, PRPF38A,
PRPF38B, PRPF6, PRPF8, PTGFRN, PTPRZ1, PUM3, PXMP2, RAB10, RAB11A, RAB11FIP5, RAB1B, RAB1C, RAB34, RAB40C, RAB6A, RAC1, RAC2, RAD21, RAD50, RALA, RALY, RANBP17, RAP1A, RAP1B, RASA4,
RB1, RBAK, RBM12B, RBM34, RBMX2, RCE1, RCL1, RDH11, RDH16, RETSAT, RFX1, RGPD2, RGS19, RHBDD2, RHBDF2, RHBDL2, RHOBTB3, RHOG, RLF, RMI1, RNF169, RNF185, RNF6, ROR1, RPAP1,
RPF1, RPGR, RPL36AL, RPP25L, RPP38, RPP40, RRP12, RRP7A, RRP9, RSAD2, RSBN1, RSBN1L, RSF1, RSL1D1, RTEL1, RXRA, SAMD9, SCAMP2, SCD5, SCNN1A, SDK1, SEC62, SECTM1, SEMA3C, SEMA4D,
SEMA6D, SENP1, SENP3, SERPINB13, SETD1B, SETDB1, SETX, SF3B1, SF3B3, SFMBT1, SFT2D2, SH3TC1, SHKBP1, SHPRH, SIGMAR1, SIN3A, SIN3B, SIPA1, SLC16A1, SLC1A3, SLC25A18, SLC29A1, SLC2A1, SLC2A12, SLC35D1,
SLC37A1, SLC3A2, SLC43A2, SLC46A1, SLC66A2, SLC7A5, SLC7A6, SLCO2A1, SLCO3A1, SLF2, SMARCA1, SMARCA5, SMARCD2, SMC1A, SMC1B, SMC3, SMC4, SMC5, SMC6, SMCHD1, SMPD4, SMU1, SNAP23, SNIP1, SNRNP200,
SNRPB2, SNRPD1, SNRPD2, SNRPD3, SOX15, SOX2, SOX3, SP110, SP140L, SPATA13, SPCS2, SPCS3, SPX, SRBD1, SRC, SSRP1, STAG1, STAG2, STEAP1, STRBP, STX11, SUGCT, SULF2, SUN1, SUN2,
SUPT16H, SUPT20H, SUV39H1, SUZ12, SV2B, SYMPK, SYNE2, TADA2B, TAF1, TAF1B, TAF1D, TAF2, TAF5, TAF5L, TAF6L, TAP1, TAP2, TAPBP, TAPBPL, TASOR, TASOR2, TBC1D31, TBCCD1, TBL2, TBL3,
TBP, TCAF2, TENT4B, TERF2, TEX10, TGFA, THAP11, THAP12, THOC1, THOC2, TICRR, TINF2, TLCD3A, TLR2, TLR3, TMBIM1, TMCC2, TMEM120B, TMEM132A, TMEM163, TMEM184A, TMEM209, TMEM214, TMEM223, TMEM237,
TMEM94, TMX1, TNFAIP2, TNFSF10, TNXB, TOE1, TOMM22, TOP1, TOP2A, TOP3A, TOPAZ1, TOPORS, TOR4A, TP53, TP73, TRIM22, TRIM6-TRIM34, TRMT1L, TRMT2B, TRPC1, TRRAP, TTBK1, TTC14, TTC7A, TTF1,
TYW1, U2SURP, UBR5, UBTD1, ULBP3, UNC5B, UNC93B1, URB1, URB2, USP18, USP34, USP39, USP42, USP7, UTP11, UTP15, UTP18, UTP20, UTP25, UTP3, UTP4, UTP6, VAMP8, VANGL2, VOPP1,
VTI1B, WAPL, WDR3, WDR36, WDR43, WDR46, WDR75, WDR76, WLS, XAB2, XPR1, XRN2, YTHDC1, ZBTB1, ZBTB39, ZBTB44, ZCCHC7, ZDHHC20, ZDHHC24, ZDHHC4, ZDHHC5, ZDHHC6, ZFC3H1, ZFP64, ZFR,
ZMYM1, ZMYM3, ZMYND11, ZMYND19, ZNF12, ZNF16, ZNF174, ZNF189, ZNF205, ZNF276, ZNF282, ZNF316, ZNF319, ZNF335, ZNF394, ZNF397, ZNF516, ZNF618, ZNF655, ZNF770, ZNF816, ZNF821, ZNF865, ZSCAN29
